Curated Gene Ontology annotations of one organism
Evidence codes: ISS sequence or structural similarity

cytoplasm (cellular component, GO:0005737)
- GLB1 (Anaerobic nitrite reductase GLB1): located in, ISS

nucleus (cellular component, GO:0005634)
- GLB1: located in, ISS

Organism: Trema tomentosum
